# Cysts

Organism: Homo sapiens
Source: Rat Genome Database disease ontology annotations
Further genes annotated only to more specific terms: 337
Evidence codes: EXP inferred from experiment

Any fluid-filled closed cavity or sac that is lined by an EPITHELIUM. Cysts can be of normal, abnormal, non-neoplastic, or neoplastic tissues.

Genes annotated directly (2):
- PKD1 (polycystin 1, transient receptor potential channel interacting): EXP from CTD PMID:21685914
- FLCN (folliculin): EXP from CTD PMID:27072130

Identifier: DOID:9007583
Synonyms: Cyst
Parent terms: is a disease of cellular proliferation; is a Anatomical Pathological Conditions
Child terms with annotated genes: polycystic liver disease (12); Van der Woude syndrome (4); megalencephalic leukoencephalopathy with subcortical cysts (4); RNASET2-deficient cystic leukoencephalopathy (1); dermoid cyst (6); ovarian cyst (226); choledochal cyst (8); Tarlov Cysts (1); Central Nervous System Cysts (42); Pilonidal Sinus (3); Branchioma (1); Global Developmental Delay, Lung Cysts, Overgrowth, and Wilms Tumor (1); Epidermal Cyst (2); Follicular Cyst (2); Pancreatic Cyst (8); Bronchogenic Cyst (1); Thyroglossal Cyst (7); Bone Cysts (20); Urachal Cyst (1); meibomian cyst (1)
